# abnormal iridocorneal angle

Organism: Mus musculus
Source: Mouse Genome Informatics, Mammalian Phenotype annotations of single-gene genotypes

any structural anomaly of the acute angle occurring between the iris and the cornea at the periphery of the anterior chamber of the eye

Genes whose perturbation gives this phenotype (19):
- Kera (keratocan): Kera<tm1Cyl>/Kera<tm1Cyl> PMID:12665512
- Cpap (centrosome assembly and centriole elongation protein): Cpap<tm1a(EUCOMM)Wtsi>/Cpap<tm1a(EUCOMM)Wtsi> PMID:23166506
- Lyst (lysosomal trafficking regulator): Lyst<bg-J>/Lyst<bg-J> PMID:19029039
- Pax6 (paired box 6): Pax6<tm1Pgr>/Pax6<+> PMID:20538882; Pax6<Sey>/Pax6<Sey> PMID:17064680
- Lgr4 (leucine-rich repeat-containing G protein-coupled receptor 4): Lgr4<Gt(LST020)Byg>/Lgr4<Gt(LST020)Byg> PMID:18424556
- Stk35 (serine/threonine kinase 35): Stk35<tm1Kll>/Stk35<tm1Kll> PMID:29970477
- Lmx1b (LIM homeobox transcription factor 1 beta): Lmx1b<Icst>/Lmx1b<+> PMID:24809698
- Foxc1 (forkhead box C1): Foxc1<tm1Blh>/Foxc1<+> PMID:10767326; Foxc1<ch>/Foxc1<+> PMID:10767326
- Vav2 (vav guanine nucleotide exchange factor 2): Vav2<tm1Kdf>/Vav2<tm1Kdf> PMID:20140222
- Foxe3 (forkhead box E3): Foxe3<dyl>/Foxe3<dyl> PMID:17064680; Foxe3<tm1Pca>/Foxe3<tm1Pca> PMID:17064680
- Spns2 (SPNS lysolipid transporter 2, sphingosine-1-phosphate): Spns2<tm1a(KOMP)Wtsi>/Spns2<tm1a(KOMP)Wtsi> PMID:24652767
- Zeb1 (zinc finger E-box binding homeobox 1): Zeb1<tm1Yhi>/Zeb1<tm1Yhi> PMID:18436818; Zeb1<tm1Yhi>/Zeb1<+> PMID:18436818
- Prss56 (serine protease 56): Prss56<glcr4>/Prss56<glcr4> PMID:21532570
- Cyp1b1 (cytochrome P450, family 1, subfamily b, polypeptide 1): Cyp1b1<tm1Gonz>/Cyp1b1<tm1Gonz> PMID:12624268
- Foxf2 (forkhead box F2): Foxf2<W174R>/Foxf2<+> PMID:22022403
- Foxc2 (forkhead box C2): Foxc2<tm1Blh>/Foxc2<+> PMID:10767326
- Pxdn (peroxidasin): Pxdn<mhdakta048>/Pxdn<mhdakta048> PMID:24895407
- Sh3pxd2b (SH3 and PX domains 2B): Sh3pxd2b<nee>/Sh3pxd2b<nee> PMID:21282566
- Bmp4 (bone morphogenetic protein 4): Bmp4<tm1Blh>/Bmp4<+> PMID:11722794

Further genes annotated to more specific terms (2):
Trpv4, Adam17

Identifier: MP:0004221
Synonyms: abnormal angle of the iris; abnormal anterior chamber angle; abnormal filtration angle
Parent terms: is a abnormal aqueous drainage system morphology
Child terms with annotated genes: abnormal trabecular meshwork morphology (10); abnormal canal of Schlemm morphology (9)
